Organism: Mus musculus
Source: Enrichr library MGI Mammalian Phenotype Level 4 2024
Set type: genes associated with a phenotype
Resource: http://www.informatics.jax.org/

Genes (82):
- Il18bp (interleukin 18 binding protein)
- Ifnar1 (interferon (alpha and beta) receptor 1)
- Was (Wiskott-Aldrich syndrome)
- Tbx21 (T-box 21)
- Apc (APC, WNT signaling pathway regulator)
- Samd3 (sterile alpha motif domain containing 3)
- Psmb10 (proteasome (prosome, macropain) subunit, beta type 10)
- Zeb1 (zinc finger E-box binding homeobox 1)
- Duoxa2 (dual oxidase maturation factor 2)
- Flt3 (FMS-like tyrosine kinase 3)
- Prkdc (protein kinase, DNA activated, catalytic polypeptide)
- Gmds (GDP-mannose 4, 6-dehydratase)
- Trdmt1 (tRNA aspartic acid methyltransferase 1)
- Krt1 (keratin 1)
- Lep (leptin)
- Stat5b (signal transducer and activator of transcription 5B)
- Il2rb (interleukin 2 receptor, beta chain)
- Snrnp40 (small nuclear ribonucleoprotein 40 (U5))
- Ppic (peptidylprolyl isomerase C)
- Cd79b (CD79B antigen)
- Npc2 (NPC intracellular cholesterol transporter 2)
- Ncf2 (neutrophil cytosolic factor 2)
- Cog6 (component of oligomeric golgi complex 6)
- Inpp5d (inositol polyphosphate-5-phosphatase D)
- Cx3cr1 (C-X3-C motif chemokine receptor 1)
- Dock2 (dedicator of cyto-kinesis 2)
- Elf4 (E74 like ETS transcription factor 4)
- Ifne (interferon epsilon)
- Flt3l (FMS-like tyrosine kinase 3 ligand)
- Tmem127 (transmembrane protein 127)
- Sla2 (Src-like-adaptor 2)
- Lmbr1l (limb region 1 like)
- Nfkb1 (nuclear factor of kappa light polypeptide gene enhancer in B cells 1, p105)
- Nipal3 (NIPA-like domain containing 3)
- Ifnar2 (interferon (alpha and beta) receptor 2)
- Tmprss6 (transmembrane serine protease 6)
- Prkce (protein kinase C, epsilon)
- Parp1 (poly (ADP-ribose) polymerase family, member 1)
- Dkk3 (dickkopf WNT signaling pathway inhibitor 3)
- Sik3 (SIK family kinase 3)
- Nfkb2 (nuclear factor of kappa light polypeptide gene enhancer in B cells 2, p49/p100)
- Elmo1 (engulfment and cell motility 1)
- Atf2 (activating transcription factor 2)
- Ptprc (protein tyrosine phosphatase receptor type C)
- Arpc1b (actin related protein 2/3 complex, subunit 1B)
- Ebf1 (early B cell factor 1)
- Nfil3 (nuclear factor, interleukin 3, regulated)
- Jak3 (Janus kinase 3)
- Glb1l2 (galactosidase, beta 1-like 2)
- Nckap1l (NCK associated protein 1 like)
- Tox (thymocyte selection-associated high mobility group box)
- Nlk (nemo like kinase)
- Stat1 (signal transducer and activator of transcription 1)
- Ddx52 (DExD box helicase 52)
- Zbtb1 (zinc finger and BTB domain containing 1)
- Il15 (interleukin 15)
- S1pr5 (sphingosine-1-phosphate receptor 5)
- Ccr5 (C-C motif chemokine receptor 5)
- Il15ra (interleukin 15 receptor, alpha chain)
- Stim1 (stromal interaction molecule 1)
- Lta (lymphotoxin A)
- Tcf3 (transcription factor 3)
- Rorc (RAR-related orphan receptor gamma)
- Stat5a (signal transducer and activator of transcription 5A)
- Txnip (thioredoxin interacting protein)
- S1pr1 (sphingosine-1-phosphate receptor 1)
- Ets1 (Ets proto-oncogene 1, transcription factor)
- Eomes (eomesodermin)
- Tusc2 (tumor suppressor 2, mitochondrial calcium regulator)
- Pycard (PYD and CARD domain containing)
- Irf1 (interferon regulatory factor 1)
- HLA-A
- Cxcr4 (C-X-C motif chemokine receptor 4)
- Parvb (parvin, beta)
- Nr1d1 (nuclear receptor subfamily 1, group D, member 1)
- Ca6 (carbonic anhydrase 6)
- Kmt2e (lysine (K)-specific methyltransferase 2E)
- Atp13a5 (ATPase type 13A5)
- Ebi3 (Epstein-Barr virus induced gene 3)
- Id2 (inhibitor of DNA binding 2)
- Ltbr (lymphotoxin B receptor)
- Nub1 (negative regulator of ubiquitin-like proteins 1)

Set: Decreased NK Cell Number MP:0008045
